# CGGCCCC

Organism: Homo sapiens
Source: miEAA, miRBase Seed family mature

microRNAs (1):
hsa-miR-10392-3p
